Organism: Saccharomyces cerevisiae S288C
Source: Saccharomyces Genome Database phenotype annotations

Genes whose perturbation gives this phenotype (19):
- ABF1 (DNA-binding protein ABF1): null, heterozygous diploid, systematic mutation set PMID:14718172
- DPH2 (2-(3-amino-3-carboxypropyl)histidine synthase): null, heterozygous diploid, systematic mutation set PMID:14718172
- FAS1 (tetrafunctional fatty acid synthase subunit FAS1): null, heterozygous diploid, systematic mutation set PMID:14718172
- GMH1 (Gmh1p): null, heterozygous diploid, systematic mutation set PMID:14718172
- GSP1 (Ran GTPase GSP1): null, heterozygous diploid, systematic mutation set PMID:14718172
- LCB1 (serine C-palmitoyltransferase LCB1): null, heterozygous diploid, systematic mutation set PMID:14718172
- LCB2 (serine C-palmitoyltransferase LCB2): null, heterozygous diploid, systematic mutation set PMID:14718172
- NEJ1 (Nej1p): null, heterozygous diploid, systematic mutation set PMID:14718172
- PBI1 (Pbi1p): null, heterozygous diploid, systematic mutation set PMID:14718172
- PFA3 (palmitoyltransferase PFA3): null, heterozygous diploid, systematic mutation set PMID:14718172
- RSC2 (Rsc2p): null, heterozygous diploid, systematic mutation set PMID:14718172
- RSC4 (Rsc4p): null, heterozygous diploid, systematic mutation set PMID:14718172
- RSC8 (Rsc8p): null, heterozygous diploid, systematic mutation set PMID:14718172
- SEC17 (alpha-soluble NSF attachment protein SEC17): null, heterozygous diploid, systematic mutation set PMID:14718172
- SEC28 (coatomer subunit epsilon): null, heterozygous diploid, systematic mutation set PMID:14718172
- TPO1 (polyamine transporter TPO1): null, classical genetics PMID:17362938
- UBP12 (putative ubiquitin-specific protease UBP12): null, heterozygous diploid, systematic mutation set PMID:14718172
- VPS65 (Dubious open reading frame; unlikely to encode a functional protein, based on available experimental and comparative sequence data; not conserved in closely related Saccharomyces species; 75% of ORF overlaps the verified gene SFH1; deletion causes a vacuolar protein sorting defect and blocks anaerobic growth): null, heterozygous diploid, systematic mutation set PMID:14718172
- YKL111C: null, heterozygous diploid, systematic mutation set PMID:14718172

Phenotype: resistance to chemicals: decreased (indometacin)
Parent terms: is a resistance to chemicals: decreased
